Gene set: Microglia in Cerebellum
Species: Homo sapiens
Database: Enrichr library Descartes Cell Types and Tissue 2021
Set type: marker genes of a cell type
Resource: https://descartes.brotmanbaty.org/bbi/human-gene-expression-during-development/

Genes (606):
ABCC13, ABCC4, ABCC5-AS1, ACP3, ACSM5, ACY3, ADA2, ADAM28, ADAM9, ADAMTS17, ADAP2, ADGRE4P, ADORA3, ADPGK, ADRB2, ADTRP, AGMAT, AIF1, ALDH3B1, ALOX15B, ALOX5, ALOX5AP, ALPK1, AMPD3, ANKH,
ANXA4, AOAH, AP1B1, AP1B1P1, APBB1IP, APOBR, APOC1, APOC1P1, APOC4, APOE, ARHGAP12, ARHGAP15, ARHGAP25, ARHGAP30, ARHGAP4, ARHGAP9, ARID5A, ARL11, ARL5C, ARRB2, ARRDC2, ARRDC5, ASTL, ATG7, ATP6V1B2,
ATP8B4, AZIN2, B3GNT5, B4GALT1, BATF, BATF3, BCL2A1, BHLHE41, BIN1, BIN2, BIRC7, BLNK, BLVRB, BMP2K, BNC2, BTG2, BTK, C11orf21, C19orf38, C1QA, C1QB, C1QC, C2, C3, C3AR1,
C5AR1, C5AR2, CACNA2D4, CAPG, CAPZB, CARD11, CARD14, CARD9, CASP1, CASP5, CASS4, CCDC200, CCDC88B, CCL2, CCL3, CCL3L1, CCL4, CCL5, CCR1, CCR3, CD14, CD163, CD180, CD226, CD274,
CD28, CD300C, CD300LF, CD33, CD36, CD37, CD4, CD53, CD5L, CD68, CD69, CD74, CD83, CD84, CD86, CDCP1, CDKN1A, CDKN2A, CEACAM21, CEBPA, CFB, CFD, CH25H, CHI3L1, CHIT1,
CIMAP1B, CLEC19A, CLEC7A, CLEC9A, CLECL1, CNGA1, COL8A2, CORO1A, CPA6, CPVL, CREG1, CRHBP, CRYBB1, CSF1, CSF1R, CSF2RA, CSF2RB, CSF3R, CTSB, CTSC, CTSL, CTSS, CTSZ, CX3CR1, CXCL16,
CXCL8, CYBB, CYFIP1, CYSLTR1, CYTH4, CYTIP, DAGLB, DAPP1, DDC8, DEF6, DENND1C, DENND2D, DHRS9, DIAPH2, DIAPH2-AS1, DLEU7-AS1, DNASE2, DOCK2, DOCK4, DOCK8, DOK3, DPP4, DPP7, DPRXP4, DUSP29,
EBI3, EDNRB-AS1, EEIG2, EGR2, EGR3, ELF4, ELL2, ENTPD1, EPHA1-AS1, ERMAP, ERP27, EVI2B, FAM149A, FAM157A, FAM177B, FAM238A, FBXO40, FCER1G, FCGBP, FCGR1A, FCGR1BP, FCGR1CP, FCGR2A, FCGR2B, FCGR2C,
FCGR3A, FERMT3, FFAR2, FGD2, FGL1, FMN1, FMNL1, FOLR2, FPR1, FTL, FYB1, GAA, GAB2, GAB3, GADD45B, GAL3ST4, GALNT6, GBGT1, GBP2, GDPD4, GGTA1P, GLDN, GLIPR1, GM2A, GNA15,
GNB4, GOLGA8H, GP9, GPBAR1, GPNMB, GPR132, GPR183, GPR34, GPR84, GYPC, H2BC11, H2BC18, H2BC4, HAVCR1, HAVCR2, HCK, HCLS1, HK2, HLA-DMA, HLA-DMB, HLA-F-AS1, HMGA1P4, HMGB1P21, HMOX1, HPGDS,
HPSE, HRH1, HSD17B14, HSPA6, HTRA1, ICAM1, IFNGR1, IGF1, IGFLR1, IGSF6, IKZF1, IL10, IL10RA, IL12RB1, IL17RA, IL18, IL1A, IL1B, IL1RN, IL4I1, IL6, IL6R, IL7R, IPCEF1, IRAG2,
IRAK2, IRF5, IRF8, ITGAL, ITGAM, ITGAX, ITGB2, ITGB2-AS1, ITGB3, JAK3, KBTBD12, KCNJ5, KCNJ5-AS1, KCNK13, KCNK6, KCTD9P1, KIR3DX1, LACC1, LAG3, LAIR1, LAPTM5, LCP1, LCP2, LGALS3, LGMN,
LILRA1, LILRA2, LILRA4, LILRA6, LILRB1, LILRB2, LILRB3, LILRB4, LILRB5, LINC-PINT, LINC00278, LINC00347, LINC00539, LINC00671, LINC00996, LINC01194, LINC01546, LINC02913, LPAR5, LPCAT2, LRMDA, LRRC18, LRRC25, LRRC37A15P, LRRC39,
LRRC74A, LRRK1, LST1, LY75, LY86, LY86-AS1, LY96, LYN, LYVE1, LYZ, MAF, MAFB, MAN2B1, MANBA, MAP3K5, MAP3K8, MAST3, MEFV, MEP1A, MEPE, MERTK, MFSD1, MILR1, MIR142, MIR570,
MIR6080, MIR646HG, MITF, MKNK1, MMRN1, MNDA, MPEG1, MR1, MRC1, MRO, MS4A14, MS4A4A, MS4A6A, MS4A7, MTND5P2, MX2, MYO1F, MYO7A, MYOZ2, NABP1, NCF4, NCKAP1L, NFAM1, NFATC1, NFATC2,
NFKBID, NFKBIZ, NINJ1, NLRC4, NLRP3, NLRP4, NMRK1, NPL, NPM1P10, NRROS, OLR1, OSBPL11, OSCAR, OSM, OTUD1, P2RX1, P2RY12, P2RY13, P2RY6, P2RY8, P3H2, PARP15, PARVG, PCED1B-AS1, PCK2,
PDCD1LG2, PDK4, PIK3AP1, PIK3CD, PIK3CG, PIK3R5, PLA2G15, PLA2G7, PLBD1, PLCB2, PLCG2, PLCL2-AS1, PLD1, PLD4, PLEK, PLEKHA2, PLVAP, PLXDC2, PP13439, PPARG, PPP1R2P4, PRAM1, PRKCD, PTAFR, PTCRA,
PTER, PTGER4, PTGS1, PTPN6, PTPN7, PTPRC, PYCARD-AS1, RAB20, RAB39A, RAB3IL1, RABEP1, RAC2, RASAL3, RASGRP4, RASL10A, RBM47, RCN3, RENBP, RGL3, RGS1, RGS10, RGS18, RHBDF2, RHOH, RIN3,
RN7SL105P, RN7SL138P, RN7SL172P, RN7SL297P, RN7SL32P, RN7SL834P, RNASE6, RNASET2, RNU2-59P, RNU4-53P, RNU4-62P, RNU6-1228P, RNU6-814P, RNU7-29P, RPL6P8, RPPH1, RPS10-NUDT3, RPS23P6, RPS29P20, RTTN, RUBCNL, RUNX1, RXFP1, RYR1, S100A1,
S100A4, S100A9, S100Z, SALL1, SAMSN1, SASH3, SCIMP, SCIN, SDS, SELL, SELPLG, SERPINA1, SERPINF1, SFMBT2, SGK3, SH3BP1, SIGLEC10, SIGLEC11, SIGLEC14, SIGLEC5, SIGLEC7, SIGLEC8, SIGLEC9, SKAP2, SLAMF6,
SLC11A1, SLC15A3, SLC16A6P1, SLC17A9, SLC25A24P1, SLC28A1, SLC29A3, SLC2A5, SLC37A2, SLC38A4, SLC5A9, SLC67A1, SLC7A7, SLC9A9, SLFN11, SMAP2, SMIM35, SMPDL3A, SNAI3, SNOU13, SNX20, SNX29, SOCS6, SORL1, SP140,
SPATC1, SPI1, SPN, SPNS3, SPP1, SPTLC3, ST14, STAT5A, STEAP1B, STXBP2, STYXL2, SUCNR1, SULT1C5P, SUSD3, SYK, TAGAP, TAL1, TANGO2, TASL, TBC1D12, TBC1D22A, TBXAS1, TEC, TEP1, TEX14,
TFCP2L1, TFEC, TIPE2, TLR1, TLR10, TLR2, TLR4, TLR5, TLR6, TLR7, TM6SF1, TMC8, TMCO4, TMEM106A, TMEM119, TMEM144, TMEM156, TMEM273, TMEM52B, TMEM86A, TMIGD2, TNF, TNFRSF10C, TNFSF13B, TNFSF14,
TNFSF18, TNFSF8, TRAF3IP3, TREM2, TREML1, TRIM22, TRPM2, TSPAN32, TXK, TXLNB, TYMP, TYROBP, U3, UAP1L1, UCP2, ULK4P1, UNC13D, UNC93B1, VAV1, VSIG4, VWA7, WAS, WASHC5-AS1, WDFY4, WDR91,
Y RNA, ZC3H12D, ZEB2-AS1, ZMYND15, ZNF503-AS1, ZNF710
